# abnormal vertebral artery origin

Organism: Mus musculus
Source: Mouse Genome Informatics, Mammalian Phenotype annotations of single-gene genotypes

any anomaly in the location from which the vertebral artery arises; each vertebral artery usually arises from the supraposterior aspect of the first part of the subclavian artery

Genes whose perturbation gives this phenotype (7):
- Sh3pxd2a (SH3 and PX domains 2A): Sh3pxd2a<tm1b(EUCOMM)Wtsi>/Sh3pxd2a<tm1b(EUCOMM)Wtsi>
- Morc2a (microrchidia 2A): Morc2a<em1(IMPC)Wtsi>/Morc2a<em1(IMPC)Wtsi>
- Psph (phosphoserine phosphatase): Psph<tm1a(EUCOMM)Hmgu>/Psph<tm1a(EUCOMM)Hmgu>
- Rpgrip1l (Rpgrip1-like): Rpgrip1l<tm1a(EUCOMM)Wtsi>/Rpgrip1l<tm1a(EUCOMM)Wtsi>
- Npat (nuclear protein in the AT region): Npat<tm1b(EUCOMM)Wtsi>/Npat<tm1b(EUCOMM)Wtsi>
- Dhx35 (DEAH-box helicase 35): Dhx35<tm1b(EUCOMM)Wtsi>/Dhx35<tm1b(EUCOMM)Wtsi>
- H13 (histocompatibility 13): H13<tm1b(KOMP)Wtsi>/H13<tm1b(KOMP)Wtsi>

Identifier: MP:0013996
Parent terms: is a abnormal vertebral artery morphology
